Organism: Xenopus tropicalis
Source: Gene Ontology annotations
Aspect: molecular function
Evidence codes: IEA electronic annotation

Genes annotated directly (3):
- selenop1 (selenoprotein P1): enables, IEA
- selenbp1: enables, IEA
- selenop2l (selenoprotein P2-like): enables, IEA

GO term: selenium binding
Binding to a selenium (Se) ion.
Identifier: GO:0008430
Parent terms: is a small molecule binding
